GO0061077 chaperone mediated protein folding
Mus musculus, miEAA, miRWalk GO mature

microRNAs (4):
- mmu-miR-324-3p
- mmu-miR-15a-5p
- mmu-miR-301b-3p
- mmu-miR-7b-5p
